Organism: Mus musculus
Source: Gene Ontology annotations
Aspect: biological process
Evidence codes: IEP expression pattern; IGI genetic interaction; IMP mutant phenotype

Genes annotated directly (9):
- Lhx1 (LIM homeobox protein 1): acts upstream of or within, IGI with Emx2 PMID:21731775; IGI with Mecom PMID:21731775; IGI with Gata3 PMID:21731775; IGI with Pax2 PMID:21731775
- Emx2 (empty spiracles homeobox 2): acts upstream of or within, IGI with Mecom PMID:21731775; IGI with Gata3 PMID:21731775; IGI with Pax2 PMID:21731775; IGI with Lhx1 PMID:21731775
- Pax2 (paired box 2): acts upstream of or within, IGI with Emx2 PMID:21731775; IGI with Mecom PMID:21731775; IGI with Gata3 PMID:21731775; IGI with Lhx1 PMID:21731775 | involved in, IEP PMID:1723950
- Gata3 (GATA binding protein 3): acts upstream of or within, IGI with Emx2 PMID:21731775; IGI with Mecom PMID:21731775; IGI with Pax2 PMID:21731775; IGI with Lhx1 PMID:21731775
- Sox9 (SRY (sex determining region Y)-box 9): acts upstream of or within, IGI with Sox8 PMID:21212101
- Bmp4 (bone morphogenetic protein 4): involved in, IMP PMID:17442697
- Sox8 (SRY (sex determining region Y)-box 8): acts upstream of or within, IGI with Sox9 PMID:21212101
- Lzts2 (leucine zipper, putative tumor suppressor 2): acts upstream of or within, IMP PMID:21949185
- Mecom (MDS1 and EVI1 complex locus): acts upstream of or within, IGI with Emx2 PMID:21731775; IGI with Gata3 PMID:21731775; IGI with Pax2 PMID:21731775; IGI with Lhx1 PMID:21731775

GO term: ureter morphogenesis
The process in which the anatomical structures of the ureter are generated and organized. The ureter is a muscular tube that transports urine from the kidney to the urinary bladder.
Identifier: GO:0072197
Parent terms: is a animal organ morphogenesis; is a tube morphogenesis; part of ureter development
